# protein localization to juxtaparanode region of axon

Organism: Bos taurus
Source: Gene Ontology annotations
Aspect: biological process
Evidence codes: IEA electronic annotation

Any process in which a protein is transported to, or maintained at, the juxtaparanode region of an axon.

Genes annotated directly (1):
- CNTNAP1 (contactin associated protein 1): involved in, IEA

Identifier: GO:0071205
Synonyms: protein localisation to juxtaparanode region of axon
Parent terms: is a protein localization to axon
